# estrogen 16-alpha-hydroxylase activity (GO:0101020)

Organism: Mus musculus
Source: miEAA, GO Annotations indirect mature

microRNAs (1):
mmu-miR-320-3p
